Organism: Danio rerio
Source: FishEnrichr library GO Biological Process GeneRIF Predicted zscore
Set type: genes predicted for the term from their co-expression with genes already linked to it

Genes (89):
- abcc4 (ATP binding cassette subfamily C member 4 (PEL blood group))
- acot13 (acyl-CoA thioesterase 13)
- agt (angiotensinogen)
- ak2 (adenylate kinase 2)
- aldh1l1 (aldehyde dehydrogenase 1 family, member L1)
- aldh7a1 (aldehyde dehydrogenase 7 family, member A1)
- angptl3 (angiopoietin like 3)
- apoa4b.1 (apolipoprotein A4 b, tandem duplicate 1)
- bbip1 (BBSome interacting protein 1)
- canx (calnexin)
- cat (catalase)
- cbfb (core-binding factor subunit beta)
- ccbe1 (collagen and calcium binding EGF domains 1)
- cd164 (CD164 molecule, sialomucin)
- cdo1 (cysteine dioxygenase, type I)
- cfap298 (cilia and flagella associated protein 298)
- cisha (cytokine inducible SH2 containing protein a)
- cldn15lb (claudin 15-like b)
- cnbpb (CCHC-type zinc finger, nucleic acid binding protein b)
- cnpy1 (canopy FGF signaling regulator 1)
- csf3a (colony stimulating factor 3 (granulocyte) a)
- cyp1a (cytochrome P450, family 1, subfamily A)
- dio1 (iodothyronine deiodinase 1)
- dio2 (iodothyronine deiodinase 2)
- dlx4b (distal-less homeobox 4b)
- dlx5a (distal-less homeobox 5a)
- dlx6a (distal-less homeobox 6a)
- ebf2 (EBF transcription factor 2)
- eepd1 (endonuclease/exonuclease/phosphatase family domain containing 1)
- egfl7 (EGF like domain multiple 7)
- elovl2 (ELOVL fatty acid elongase 2)
- esr2b (estrogen receptor 2b)
- etsrp (ETS1-related protein)
- f10 (coagulation factor X)
- fgf19 (fibroblast growth factor 19)
- flt4 (fms related receptor tyrosine kinase 4)
- fxyd3 (FXYD domain containing ion transport regulator 3)
- gadd45aa (growth arrest and DNA damage inducible alpha a)
- gadd45ab (growth arrest and DNA damage inducible alpha b)
- gna12a (G protein subunit alpha 12a)
- gpx4a (glutathione peroxidase 4a)
- gpx4b (glutathione peroxidase 4b)
- hamp (hepcidin antimicrobial peptide)
- haus3 (HAUS augmin like complex subunit 3)
- havcr1 (hepatitis A virus cellular receptor 1)
- hsd17b4 (hydroxysteroid 17-beta dehydrogenase 4)
- ifi30a (IFI30 lysosomal thiol reductase a)
- igf1 (insulin like growth factor 1)
- igfbp1a (insulin like growth factor binding protein 1a)
- igfbp2a (insulin like growth factor binding protein 2a)
- ihha (Indian hedgehog signaling molecule a)
- il4 (interleukin 4)
- il4r.1 (interleukin 4 receptor, tandem duplicate 1)
- jdp2b (Jun dimerization protein 2b)
- leg1.1 (liver-enriched gene 1, tandem duplicate 1)
- leg1.2 (liver-enriched gene 1, tandem duplicate 2)
- mafba (MAF bZIP transcription factor Ba)
- manf (mesencephalic astrocyte-derived neurotrophic factor)
- nme2b.1 (NME/NM23 nucleoside diphosphate kinase 2b, tandem duplicate 1)
- optn (optineurin)
- osr2 (odd-skipped related transciption factor 2)
- p2rx4a (purinergic receptor P2X, ligand-gated ion channel, 4a)
- park7 (parkinson protein 7)
- pgrmc1 (progesterone receptor membrane component 1)
- pitpnaa (phosphatidylinositol transfer protein, alpha a)
- pllp (plasmolipin)
- pmaip1 (phorbol-12-myristate-13-acetate-induced protein 1)
- rab1ab (RAB1A, member RAS oncogene family b)
- rangrf (RAN guanine nucleotide release factor)
- rap1b (RAP1B, member of RAS oncogene family)
- rbp4 (retinol binding protein 4, plasma)
- rpl22l1 (ribosomal protein L22-like 1)
- rpl36 (ribosomal protein L36)
- sbds (SBDS ribosome maturation factor)
- shbg (sex hormone-binding globulin)
- slc11a2 (solute carrier family 11 member 2)
- slc16a7 (solute carrier family 16 member 7)
- slc31a1 (solute carrier family 31 member 1)
- slc7a7 (solute carrier family 7 member 7)
- slco1d1 (solute carrier organic anion transporter family, member 1D1)
- snx5 (sorting nexin 5)
- tfa (transferrin-a)
- tfr2 (transferrin receptor 2)
- tm4sf5 (transmembrane 4 L six family member 5)
- tnfb (tumor necrosis factor b (TNF superfamily, member 2))
- tnfrsf1a (tumor necrosis factor receptor superfamily, member 1a)
- trpv1 (transient receptor potential cation channel, subfamily V, member 1)
- tspan36 (tetraspanin 36)
- uqcrb (ubiquinol-cytochrome c reductase binding protein)

Gene set: cellular response to reactive oxygen species (GO:0034614)
